Organism: Homo sapiens
Source: Harmonizome dataset Phosphosite Textmining Biological Term Annotations
Set type: biological term
Association: protein-biological term associations by occurrence of biological term in abstracts of publications describing phosphosite on protein
Measurement: association by text-mining

Genes (113):
- CDC20 (cell division cycle 20)
- RYR2 (ryanodine receptor 2)
- SLC6A3 (solute carrier family 6 member 3)
- PPP1R3A (protein phosphatase 1 regulatory subunit 3A)
- KCND2 (potassium voltage-gated channel subfamily D member 2)
- BCL10 (BCL10 immune signaling adaptor)
- STAT1 (signal transducer and activator of transcription 1)
- RRAD (RRAD, Ras related glycolysis inhibitor and calcium channel regulator)
- DRD3 (dopamine receptor D3)
- DLGAP1 (DLG associated protein 1)
- KCND3 (potassium voltage-gated channel subfamily D member 3)
- CAMK2A (calcium/calmodulin dependent protein kinase II alpha)
- ITPR2 (inositol 1,4,5-trisphosphate receptor type 2)
- GSK3A (glycogen synthase kinase 3 alpha)
- NCOR2 (nuclear receptor corepressor 2)
- GJC1 (gap junction protein gamma 1)
- NEUROD1 (neuronal differentiation 1)
- CDKN1B (cyclin dependent kinase inhibitor 1B)
- PRKCZ (protein kinase C zeta)
- ITGB3 (integrin subunit beta 3)
- CTNNB1 (catenin beta 1)
- FBXO43 (F-box protein 43)
- SCN5A (sodium voltage-gated channel alpha subunit 5)
- CDK4 (cyclin dependent kinase 4)
- NEFL (neurofilament light chain)
- AKT1 (AKT serine/threonine kinase 1)
- PTK2 (protein tyrosine kinase 2)
- MAPK1 (mitogen-activated protein kinase 1)
- RPS6KA5 (ribosomal protein S6 kinase A5)
- GSK3B (glycogen synthase kinase 3 beta)
- PPP3CA (protein phosphatase 3 catalytic subunit alpha)
- NOS3 (nitric oxide synthase 3)
- GRIA2 (glutamate ionotropic receptor AMPA type subunit 2)
- CACNB2 (calcium voltage-gated channel auxiliary subunit beta 2)
- TPH2 (tryptophan hydroxylase 2)
- ETS2 (ETS proto-oncogene 2, transcription factor)
- CRTC2 (CREB regulated transcription coactivator 2)
- CAMK2G (calcium/calmodulin dependent protein kinase II gamma)
- GRIA4 (glutamate ionotropic receptor AMPA type subunit 4)
- CACNA1B (calcium voltage-gated channel subunit alpha1 B)
- SLN (sarcolipin)
- MYOG (myogenin)
- CACNG2 (calcium voltage-gated channel auxiliary subunit gamma 2)
- SLC9A1 (solute carrier family 9 member A1)
- TRPC6 (transient receptor potential cation channel subfamily C member 6)
- PSMC5 (proteasome 26S subunit, ATPase 5)
- GRIK5 (glutamate ionotropic receptor kainate type subunit 5)
- PPP1R1B (protein phosphatase 1 regulatory inhibitor subunit 1B)
- GIT1 (GIT ArfGAP 1)
- NOX5 (NADPH oxidase 5)
- VIM (vimentin)
- CREB1 (cAMP responsive element binding protein 1)
- WEE2 (WEE2 oocyte meiosis inhibiting kinase)
- FOXO3 (forkhead box O3)
- HDAC5 (histone deacetylase 5)
- TPH1 (tryptophan hydroxylase 1)
- SRF (serum response factor)
- CACNA1C (calcium voltage-gated channel subunit alpha1 C)
- ADCY3 (adenylate cyclase 3)
- IL6ST (interleukin 6 cytokine family signal transducer)
- ASIC1 (acid sensing ion channel subunit 1)
- KCNMA1 (potassium calcium-activated channel subfamily M alpha 1)
- PRKCI (protein kinase C iota)
- TRPV1 (transient receptor potential cation channel subfamily V member 1)
- CPEB1 (cytoplasmic polyadenylation element binding protein 1)
- CDK1 (cyclin dependent kinase 1)
- PRKD1 (protein kinase D1)
- PPP1R9B (protein phosphatase 1 regulatory subunit 9B)
- CLCN3 (Cl-/H+ antiporter 3)
- GABBR1 (gamma-aminobutyric acid type B receptor subunit 1)
- ITGB1BP1 (integrin subunit beta 1 binding protein 1)
- SYN1 (synapsin I)
- KCNJ11 (potassium inwardly rectifying channel subfamily J member 11)
- GABRB3 (gamma-aminobutyric acid type A receptor subunit beta3)
- BAD (BCL2 associated agonist of cell death)
- TTN (titin)
- SRC (SRC proto-oncogene, non-receptor tyrosine kinase)
- GRIN2B (glutamate ionotropic receptor NMDA type subunit 2B)
- MARCKS (myristoylated alanine rich protein kinase C substrate)
- PEA15 (proliferation and apoptosis adaptor protein 15)
- CAMK2D (calcium/calmodulin dependent protein kinase II delta)
- DLG4 (discs large MAGUK scaffold protein 4)
- LRRC7 (leucine rich repeat containing 7)
- CHRM4 (cholinergic receptor muscarinic 4)
- TH (tyrosine hydroxylase)
- CACNA1H (calcium voltage-gated channel subunit alpha1 H)
- PLA2G4A (phospholipase A2 group IVA)
- DPYSL2 (dihydropyrimidinase like 2)
- PLN (phospholamban)
- LRP4 (LDL receptor related protein 4)
- OPRM1 (opioid receptor mu 1)
- GRIN1 (glutamate ionotropic receptor NMDA type subunit 1)
- STAT3 (signal transducer and activator of transcription 3)
- PRKCA (protein kinase C alpha)
- SYN2 (synapsin II)
- HSF1 (heat shock transcription factor 1)
- ELK1 (ETS transcription factor ELK1)
- HDAC4 (histone deacetylase 4)
- PRKAA1 (protein kinase AMP-activated catalytic subunit alpha 1)
- NOS1 (nitric oxide synthase 1)
- SYT1 (synaptotagmin 1)
- DLG1 (discs large MAGUK scaffold protein 1)
- PRKACA (protein kinase cAMP-activated catalytic subunit alpha)
- GRIA1 (glutamate ionotropic receptor AMPA type subunit 1)
- CACNB1 (calcium voltage-gated channel auxiliary subunit beta 1)
- MAPK3 (mitogen-activated protein kinase 3)
- CAMK2B (calcium/calmodulin dependent protein kinase II beta)
- FOSB (FosB proto-oncogene, AP-1 transcription factor subunit)
- GLO1 (glyoxalase I)
- MCU (mitochondrial calcium uniporter)
- MAP2K1 (mitogen-activated protein kinase kinase 1)
- MAPT (microtubule associated protein tau)
- CARD11 (caspase recruitment domain family member 11)

Set: camkii
